Abnormal Glycogen Homeostasis MP:0005438
Mus musculus, Enrichr library MGI Mammalian Phenotype Level 4 2024

Set type: genes associated with a phenotype
Resource: http://www.informatics.jax.org/

Genes (19):
- Gsk3b (glycogen synthase kinase 3 beta)
- Ubl4a (ubiquitin-like 4A)
- Ppp1r3a (protein phosphatase 1, regulatory subunit 3A)
- Ceacam1 (CEA cell adhesion molecule 1)
- Nr1h2 (nuclear receptor subfamily 1, group H, member 2)
- Slc2a4 (solute carrier family 2 (facilitated glucose transporter), member 4)
- Zbtb20 (zinc finger and BTB domain containing 20)
- Dnajc15 (DnaJ heat shock protein family (Hsp40) member C15)
- Inppl1 (inositol polyphosphate phosphatase-like 1)
- Tbc1d4 (TBC1 domain family, member 4)
- Gyg1 (glycogenin 1)
- Gaa (glucosidase, alpha, acid)
- Gys1 (glycogen synthase 1, muscle)
- Cebpa (CCAAT/enhancer binding protein alpha)
- Prkaa2 (protein kinase, AMP-activated, alpha 2 catalytic subunit)
- Rraga (Ras-related GTP binding A)
- Epm2aip1 (EPM2A interacting protein 1)
- Phox2a (paired-like homeobox 2a)
- Ppp1r3c (protein phosphatase 1, regulatory subunit 3C)
